Organism: Mus musculus
Source: Gene Ontology annotations
Aspect: biological process
Evidence codes: IBA biological aspect of ancestor; IDA direct assay; IEA electronic annotation; ISO sequence orthology; ISS sequence or structural similarity

Genes annotated directly (9):
- Aurkaip1 (aurora kinase A interacting protein 1): acts upstream of or within, ISO PMID:12244051
- Bad (BCL2-associated agonist of cell death): involved in, ISO; IEA
- Capn3 (calpain 3): involved in, IDA (has input Myod1) PMID:20139084
- Cfl1 (cofilin 1, non-muscle): involved in, ISO; IEA
- Fgfr4 (fibroblast growth factor receptor 4): involved in, ISS; ISO
- Hspa8 (heat shock protein family A (Hsp70) member 8): involved in, ISO; IEA
- Ogt (O-linked N-acetylglucosamine (GlcNAc) transferase (UDP-N-acetylglucosamine:polypeptide-N-acetylglucosaminyl transferase)): involved in, ISS; IEA; ISO
- Stub1 (STIP1 homology and U-Box containing protein 1): involved in, ISS; IBA; IEA; ISO
- Trim32 (tripartite motif-containing 32): involved in, ISS; IEA; ISO

Genes annotated directly: involved in, IEA; ISO (8):
- Asph (aspartate-beta-hydroxylase)
- Bak1 (BCL2-antagonist/killer 1)
- Casp8 (caspase 8)
- Cyfip2 (cytoplasmic FMR1 interacting protein 2)
- Fadd (Fas associated via death domain)
- Ist1 (IST1 factor associated with ESCRT-III)
- Perp (PERP, TP53 apoptosis effector)
- Tbc1d10a (TBC1 domain family, member 10a)

Genes annotated directly: involved in, ISO (8):
- Btrc (beta-transducin repeat containing protein)
- Cd46 (CD46 antigen, complement regulatory protein)
- Cln6 (ceroid-lipofuscinosis, neuronal 6)
- Ep300 (E1A binding protein p300)
- Fbxw11 (F-box and WD-40 domain protein 11)
- Hdac2 (histone deacetylase 2)
- Oga (O-GlcNAcase)
- Plk1 (polo like kinase 1)

Further genes annotated to more specific terms (56):
- Adam8 (a disintegrin and metallopeptidase domain 8)
- Adam9 (ADAM metallopeptidase domain 9)
- Adra2a (adrenergic receptor, alpha 2a)
- Akirin2 (akirin 2)
- Angptl8 (angiopoietin-like 8)
- Antxr1 (anthrax toxin receptor 1)
- Anxa2 (annexin A2)
- Apoe (apolipoprotein E)
- App (amyloid beta precursor protein)
- Astl (astacin like metalloendopeptidase)
- Bag2 (BCL2-associated athanogene 2)
- Ccbe1 (collagen and calcium binding EGF domains 1)
- Clec3b (C-type lectin domain family 3, member b)
- Cntn2 (contactin 2)
- Ctnnd1 (catenin delta 1)
- Eno1 (enolase 1, alpha non-neuron)
- F12 (coagulation factor XII (Hageman factor))
- Fuz (fuzzy planar cell polarity protein)
- Gpld1 (glycosylphosphatidylinositol specific phospholipase D1)
- Grn (granulin)
- Gsk3b (glycogen synthase kinase 3 beta)
- Gsn (gelsolin)
- Hpn (hepsin)
- Hpse (heparanase)
- Ifng (interferon gamma)
- Il1b (interleukin 1 beta)
- Mbl2 (mannose-binding lectin (protein C) 2)
- Meltf (melanotransferrin)
- Mmp14 (matrix metallopeptidase 14 (membrane-inserted))
- Myh9 (myosin, heavy polypeptide 9, non-muscle)
- Nkd2 (naked cuticle 2)
- Nlrc4 (NLR family, CARD domain containing 4)
- Nrdc (nardilysin convertase)
- Pacsin3 (protein kinase C and casein kinase substrate in neurons 3)
- Plgrkt (plasminogen receptor, C-terminal lysine transmembrane protein)
- Prelid1 (PRELI domain containing 1)
- Prss22 (serine protease 22)
- Psenen (presenilin enhancer gamma secretase subunit)
- Rcn3 (reticulocalbin 3, EF-hand calcium binding domain)
- Rgma (repulsive guidance molecule family member A)
- Rhbdd1 (rhomboid domain containing 1)
- S100a10 (S100 calcium binding protein A10 (calpactin))
- Sfrp2 (secreted frizzled-related protein 2)
- Sh3d19 (SH3 domain protein D19)
- Snx33 (sorting nexin 33)
- Snx9 (sorting nexin 9)
- Spon1 (spondin 1, (f-spondin) extracellular matrix protein)
- Src (src proto-oncogene, non-receptor tyrosine kinase)
- Sufu (SUFU negative regulator of hedgehog signaling)
- Tank (TRAF family member-associated Nf-kappa B activator)
- Timm17a (translocase of inner mitochondrial membrane 17a)
- Tnf (tumor necrosis factor)
- Tnfrsf1b (tumor necrosis factor receptor superfamily, member 1b)
- Tnp1 (transition protein 1)
- Tnp2 (transition protein 2)
- Vsir (V-set immunoregulatory receptor)

GO term: positive regulation of proteolysis
Any process that activates or increases the frequency, rate or extent of the hydrolysis of a peptide bond or bonds within a protein.
Identifier: GO:0045862
Synonyms: positive regulation of peptidolysis; up regulation of proteolysis; up-regulation of proteolysis; upregulation of proteolysis
Parent terms: is a regulation of proteolysis; is a positive regulation of protein metabolic process
Regulates: positively regulates proteolysis
Child terms with annotated genes: positive regulation of peptidase activity (10); positive regulation of protein processing (30); positive regulation of membrane protein ectodomain proteolysis (16)
